# stomodeum

Organism: Danio rerio
Source: ZFIN single-gene phenotypes, by affected structure or process
Aspect: zebrafish anatomy

Anterior part of the embryonic alimentary canal formed as an invagination of the ectoderm; the future mouth.

Genes whose perturbation gives this phenotype (4):
- edn1 (endothelin 1): (mislocalised ventrally) edn1<tf216b/tf216b> ZDB-PUB-000824-27
- smad1 (SMAD family member 1): (cellular quality) pt510Tg + MO1-smad1 ZDB-PUB-110316-14
- wnt9a (wingless-type MMTV integration site family, member 9A): (shape) TU + MO1-wnt9a ZDB-PUB-101201-5
- zic2a (zic family member 2 (odd-paired homolog, Drosophila), a): (decreased size) WT + MO3-zic2a ZDB-PUB-130610-54

Identifier: ZFA:0001290
Parent terms: is a anatomical entity; is a surface structure; part of gut; part of oral region
